Organism: Homo sapiens
Source: GTRD 20.06 (part 1 of 2)
Method: at least one ChIP-seq meta-cluster of the factor in the promoter, -1000 to +100 bp from the transcription start site

Bound genes (5523):
LOC101929460 EGF MRPS11 PSMG2 UGT8 SERBP1 CHEK2 PXMP2 STXBP4 RN7SL454P PURB CYB5R4 LINC01031 BRF1 MIR519C STAT3 LOC124900554 MTMR3 ENSG00000224897 SLC39A3 CACNA1B-AS2 RNU1-133P SEC16A NKPD1 REPIN1
SLC34A1 TBC1D22B ENSG00000159216 RALGAPA1 BCL2L11 MYG1-AS1 SCOC GPR35 ENSG00000178636 NFS1 SEC61G COMT ST3GAL5 OSGIN1 TMSB4X LINC02985 ENSG00000251588 FAM135A AC061975.1 INTU DRP2 AC015802.4 KLHL25P1 CPSF2 IFI6
SLC44A1 RTEL1-TNFRSF6B RNU6-47P NANP BEST3 EDRF1 TRIM69 ENSG00000274500 PSMD9 GMPR2 SERP1 ENSG00000259137 FADS2 IFT56 SNORD71 DYNC1I2 HSPA2-AS1 GUSBP1 AL133330.1 AL035427.1 TCTN1 MYO18B ATL2 TRBV29OR9-2 TTC3
PGD PYGL PPP6R3 SLC36A4 DRAM2 IVNS1ABP TIMM17B RNA5SP40 IPO11 TOB1 NOL3 ENSG00000108442 USP30 RPS6KA1 DAP3 GPSM3 RELCH SUPT7L LINC01504 RPL18 ANKRD54 ZNF326 FMO4 SMAD5-AS1 ACTR1B
PPARGC1A MTR LINC00240 PREB ENSG00000233509 AC234917.1 PBK TINAGL1 ZNF217 STK3 MTCO1P11 TLE4 SLC47A2 AC132872.3 RPL17P12 ITPR1-DT RNF145 PRICKLE2-AS1 ENSG00000263017 FADS3 PPP2R3C FAM43A ARPC4-TTLL3 PSMB6 BSCL2
SKIDA1 ENSG00000235629 AKT1S1 ENSG00000276841 AC006369.2 PDLIM5 WNK1 SULF1 LINC00896 AC073314.1 TPST1 FBXO9 ARHGAP24 SPOCD1 CHN2 ENSG00000236514 ENSG00000227775 DDX19A-DT TLE2 RABEP2 ERCC1 LOC646012 ZSWIM8 PIM1 RELA
AC073283.2 FRS2 VPS45 ZNF319 C1orf226 ACSF2 TANGO6 APLF SNHG7 PSMC5 PRMT5-DT IL1B ENSG00000233806 AC016866.2 MDH1B TRAFD1 CFAP69 APP-DT PLAG1P1 ARV1 NUP88 PCDH1 RBM17 RPTOR SCG3
ENSG00000259943 CSTF3 ATG13 PPIAP48 ENSG00000279063 HNRNPA0 NPTN LINC02288 TRPV2 LINC01555 HRK SCARNA16 ENSG00000260806 SEPTIN3 CDK8 SEPTIN7-DT SH2B1 ENTPD5 RNU6-226P ENTPD6 B4GALT6 IQSEC2 AC073575.1 DHRS9 IKBKE
ARHGEF37 RPP14 PPP1R14D WRN GARIN2 PROSER3 LSM2 MIR6081 CFAP251 NDUFA7 U3 TAOK1 CPNE1 MAP2K3 CHST8 AL355303.1 ENSG00000242267 PPT2 FAM133GP LAMC1 SEPTIN10 LINC02141 HIPK1-AS1 POMT1 SLC25A45
TNIP3 BBOX1 ENSG00000225760 DYNLL1 MIR3976HG PPFIA3 PXDN AC025576.2 RPS5 AC243773.1 ENSG00000258101 SRC ZNF19 ENSG00000004866 CISD2 MIR3973 TXNDC15 AC108463.3 TIPIN ZGPAT ZNF286A SLC4A1AP OTOR ZNF280D RPL27
ENSG00000273596 DPH7 TMCC2 RAF1 CHUK ASCC1 ENSG00000283553 NBAS KDM5A MEI1 NR2F1 MTFR2 TNRC18 RN7SL328P RPS6KB1 PMFBP1 CLIP4 ENSG00000283253 TFPI2 MIR582 TOB1-AS1 RNU6-556P WDR73 CTNNA3 DDX19A
MIR6894 SLC15A4 RNU6ATAC16P MTREX LOC124906148 SNORA70B ENSG00000266913 AC008063.2 SCNN1B USP36 POC5 TMEM143 PTPN2 ENSG00000258689 RNU7-1 ENSG00000234967 DENND10 PCIF1 SIDT2 SNX8 ZNF414 TMEM101 FMN1 ZSCAN21 RNA5SP247
SKP1 RMI1 SLC12A2 STYXL1 MRPL42 ENSG00000225642 SUGP1 SVIL LOC124904890 NINJ2 SLFN12 MINPP1 AC083880.1 ENSG00000234647 POT1 RNPC3 ENSG00000225418 B3GNT5 ENSG00000234835 ENSG00000197536 EIF3B RAD50 IFTAP ATF6B DMTF1
MRRF ABCC5-AS1 ENSG00000234784 AL139807.1 CCNT2 TEX15 LOC101927661 MOB2 AL442067.2 KIRREL3-AS2 AC005520.5 MGLL ARRDC3-AS1 PI4K2A CDK16 RANBP17 SRCAP RGS3 PRR4 FAM168B MARCHF8 AC007996.1 SEC11A ASAP1 CRYM
GABARAPL1 SCML2 ERC1 PYY2 ZW10 ANKRD40 PSMD11 RN7SKP7 LIMCH1 RNU6-1220P AC007403.1 CHD3 ENSG00000225173 STAT1 ENSG00000226570 HAO2 HCG25 BTBD1 SNORD58B ZNF484 CPNE4 TMEM41B PEX1 PDHX RFC2
ALDH1L1 ALG10 DYNLRB2 MPC2 DENND6A-DT PSAP HDAC7 ANKRD11-AS2 TSR2 GRM7 ZNF248 SMG6 ENSG00000269779 QSER1 PYGO2 TSC22D1 SNORD113-5 AC007684.2 SNCAIP-AS3 HIBCH PURG MTAP SNORD11 PI4KA STK16
MSH5-SAPCD1 ENSG00000179362 PDK3 STK40 PJA2 TLR5 SNAP25-AS1 ENSG00000256514 SLC41A1 AL162311.3 STAG1 CDCA2 ENSG00000170919 HSD52 LOC101927702 RPL18P10 MICA AC010809.3 DCHS2 VPS35L LOC100289230 AC003991.1 ATF7-NPFF ST7-AS1 AC010504.1
SH3BP4 AMOTL1 ULK4 PSMD3 ENSG00000278991 AC012557.1 ACOT8 CPEB4 AC008663.1 JOSD1 AMELY MEX3A AKAP6 RGS20 ENSG00000263293 ENSG00000257345 TAB3 RDH13 RPS16 RABGAP1L-AS1 DHRS13 ZNF420 MFSD2B KLHL20 HELQ
ENSG00000259354 GNB5 HSPA1B LOC124900275 POLB PHLDA1 ENSG00000273872 MIR4515 NBEAL1 NOD1 NR1I3 EID1 MIR93 ENSG00000224358 PTPRF NEDD1 CLCN3 KLHDC3 LINC01907 COMMD1 LINC02243 LOC124901619 LAMB4 B9D1 NR4A1
LARP4 PFKFB2 MYH9 SLC4A4 CUL7 HARS2 HSBP1 SORBS2 SEC22B ASXL2 RORC PPWD1 ENSG00000249069 SLFN12L KCNQ5-AS1 TCHP ENSG00000241913 ENSG00000226220 HEG1 OR51B2 ADD2 SAXO4 PRKAG1 MARS1 ENSG00000264057
AC007308.1 EPM2AIP1 SMPD4 MED31 AC092941.2 SNTG2 DIP2B MIR106B NFE2L2 TRAJ5 RPS6 EOMES GTF2IP12 CDK17 TET3 COG3 SCO2 WWP2 ACBD3 OR4K2 MBD2 XKR9 RNU6-1196P MCMBP ENSG00000230310
LOC100130612 ENSG00000264187 MTCO1P51 APTX ENSG00000224157 WDR25 OR7E94P MIR2113HG SPART SRSF2 PRECSIT ENSG00000245552 TCF7L2 FAM9B ENSG00000283625 VN1R32P DNAH6 ACTL6A NORAD METTL25B TUT4 PFKFB3 PSD4 C1D ADGRF4
PTPRQ ZKSCAN8 SLC17A1 ENSG00000235619 CLTC MIR5696 LINC00857 OR4K17 HNRNPA2B1 LINC01485 ARAP1-AS2 ID3 RNVU1-14 PRH1-PRR4 LPCAT3 AC009061.1 SDF2 NFE2L1 NR0B2 DNASE1L3 MIR521-2 MTCO1P20 PHRF1 GSTA4 EML2
ZMAT1 OAZ1 AHI1 ENSG00000272865 AP000365.1 LRRC47 MIR3616 PCBP3 ENSG00000243531 SRGAP2C PDZRN4 KRTAP22-1 RPL11P1 AC126177.3 ENSG00000223635 FAN1 AC005899.8 IZUMO4 FAM76A AC090503.2 SMUG1 FRG1-DT AP003469.3 EEF1AKMT3 ZNRF1
OR10X1 PPP1R12A CDC26 PPP2CB AL606970.1 NEURL2 AP006545.2 ALDH4A1 RARS1 TUBA8 AC006058.3 Z82244.2 AL451070.1 WARS1 AATBC P4HA2 ADORA3 ENSG00000255161 HMGA2 ZBED4 VPS13B WDHD1 EXOSC4 DZIP1 ZMYND19
DHX58 ENSG00000261522 OR2F2 RPS15AP26 CCDC163 ENSG00000232909 RNU4-2 ZCWPW1 LOC388282 SNORD24 CDK19 RMDN3 RN7SKP34 STATH LINC02800 PLCG1 RBMS3-AS3 AL157413.1 MIR4776-2 TPT1 ALG2 OR2AI1P UQCC6 CREB3L3 TJAP1
AC022509.4 LRSAM1 AC092295.1 IGFBP3 GLA STX18 LITAFD ENSG00000253695 ERICH6 BLCAP PLXNC1-AS1 LOC100419641 ENSG00000232073 ENSG00000229976 ENSG00000258623 TCF25 CCDC47 CCDC122 ENSG00000280893 LOC124900217 THAP8 GPR39 ENSG00000156273 TARS2 ELN
MSX1 FZR1 MYLK2 RHBDD3 AC106028.2 HYAL4 ENSG00000226396 GSE1 LINC02511 MTCO1P39 UGT2B4 L3HYPDH PES1 TACC2 TEDC1 CEBPB MTND5P23 MADD ENSG00000228956 PLXND1 TMEM160 NUDT13 ENSG00000236763 ENSG00000255280 CCNC
CCDC85C ENSG00000259288 GIT1 ENSG00000271456 IQCB1 MED17 ALAS1 AC111182.1 RP1 RND1 ENSG00000282988 LINC00426 UFL1 TAF15 CRABP1 MIR548Q IFT46 AC011586.1 CCKAR LZTFL1 MAPT COQ4 DHX16 AL359378.1 RAB33B-AS1
C2orf92 BNIP2 CUTA COL7A1 WBP4 SMIM20 USP43 AC069213.1 C19orf44 CRK OR5M6P LINC01409 PTP4A1 UACA YTHDC1 SELL AC012456.2 NLE1 RUSC2 IREB2 RNASEK HSPA14 ENSG00000278592 NNMT CTR9
ADSS2 MPHOSPH10 PLAAT3 DDX55 ENSG00000203709 ENSG00000204685 ESF1 TRAF3IP2-AS1 ENSG00000273763 COG6 MPRIP ENSG00000280347 LYSMD4 SPART-AS1 PHIP TEC PPP2R5C C6orf89 POR THAP12 RPL38 OPA1 AC106822.1 ENSG00000246250 VSIG1
GAREM1 ARMC1 PCLAF POLDIP3 MARCHF7 ABL1 PFN1 HNRNPC FOXP4 PKIA-AS1 CLK3 PVT1 H2BC2P ACBD4 VPS8 FERRY3 DLGAP1-AS6 NECAP1 TMEM184A ABCC2 SUSD2 AC007336.1 FTCD-AS1 GCC2 RNU6-1145P
BOC CAPNS1 CLUH TMEM14C MIR3926-2 ANKUB1 SNX24 MIR567 MRPS17 ENSG00000268983 TEX9 BDKRB2 HS1BP3 AL139230.1 CCDC73 BMI1 GOT1 MED27 ENSG00000262495 PKIG CFAP54 MAFB ENSG00000237679 CSPP1 ALDH3A2
PIGG EPS8 ARL16 ENSG00000283219 ENSG00000267740 AC104129.1 VMAC NAA10 SNHG16 TRIM27 NDUFS3 STRADA DPAGT1 CATSPERG SOX6 ENSG00000258999 CFAP221 AC005725.1 CRYGS BRAT1 AC006974.1 H3C10 LINC00339 AL135910.1 RN7SL738P
ANKIB1 SMG1 RNU6-822P MISFA LOC124904686 ZNF532 ENSG00000176124 PCLO MIR5700 ENSG00000259022 LAMA1 DET1 LOC100422053 QTGAL SEC14L1 SLC24A3-AS1 RNU1-103P LOC124902769 LOC105374971 PCBP1-AS1 SEC23IP AC005921.2 CGN TAS1R1 HLA-DQB1
ENSG00000259285 ENSG00000271701 SDCBP2-AS1 LINC01910 LAMA4 SAMD4B SREK1IP1 SETBP1 TMCC1-DT SELENOP MARCHF1 CLEC3B AC103949.1 ATP6V0E1 VDR TPRG1 C17orf100 TAF7 UBE2R2 VAMP8 ADH4 RNA5SP158 NXPE3 ENSG00000213332 ENSG00000279237
GLMP GRK4 COLGALT1 UBE2D4 RNF212B LOC101929372 ENSG00000258941 ANGEL2 INPPL1 SUCO TRPC4AP SLC25A27 CKLF LINC01484 RASL10A IFT88 FAM91A1 ANKS6 MAPK14 GRID1-AS2 ITFG2 ENSG00000267120 PTK2 EIF5A2 NAP1L4
ENSG00000222589 ENSG00000128438 CENPE RAB13 POLE2 NEK11 CYP19A1 LINC01426 CACNA1A TWF1 AL132857.1 GRM2 LINC02166 AL009181.1 AC021351.1 ENSG00000232354 SMOC1 GH2 MIR34AHG AC103858.2 AC091814.1 RHOF MR1 EXOC8 CAPRIN2
AL161640.1 ENSG00000226840 CHAF1A ENSG00000261002 AL354977.1 SP110 OR10H4 MIR106AHG PLSCR3 SH3RF2 TTC1 RBM4B PEX6 TRIM32 SRI NAA16 C1QTNF6 PLRG1 ENSG00000236347 BOD1 ARF3 H2BC8 SNU13 ABCA5 CDCP2
TBX6 RNA5SP90 CENPT CDC42BPB COA3 LINC01600 F11R C22orf46P C14orf93 TMEM178A NRP1 ENSG00000268186 ENSG00000226819 GFM1 RTL10 NDUFA3 FAM133B ELF2 RNU6-987P AC100793.2 CSRNP2 SMIM35 IDH1 AC104532.2 AL391422.2
USP15 GAPVD1 CDNF ZMPSTE24 AL353708.3 TM4SF19 AL158071.4 NDUFB2 MDH1 ATP1B1 HPF1 ANKRD17 SSTR5 TARDBP SLC38A6 PART1 SHPRH NKAPP1 RN7SL633P MIR6512 DLST MSR1 PARK7 IFI16 FRMD6
DALRD3 ABCC8 HCG27 AC099524.1 IDS LRRFIP2 TMCO1 IQCH-AS1 FAM222A DNA2 GIPC1 CSF1 ENSG00000260093 AL391261.2 ZDHHC12 KRTAP2-3 ENSG00000220758 TSC22D3 RN7SL296P ENSG00000184617 PCBD2 RAPGEF3 ID2-AS1 TAFA2 COMMD2
LINC02420 SEPTIN7 XRCC2 ATP13A4 GTPBP1 SPRTN MARCHF5 AL356488.2 ZNF516-DT ST20 FBXO31 PLA2R1 ZNF44 RN7SL684P ORMDL1P1 RPL13A GSTA2 SLC22A4 AFG3L2 ZBTB14 ADRA1D AC007497.1 SLC38A4-AS1 LOC100419046 POU2AF1
ENSG00000248978 MIR449C ENSG00000228044 ENSG00000281501 PTPN21 ENSG00000278944 MIR4710 RMP24 SEPSECS ALAD AC074286.1 AP001972.2 LINC01520 GLUD1P3 PUS10 RN7SL726P ENSG00000273046 ENSG00000223897 CDH13-AS2 POLG ALX3 ZNF705A FAM86B3P CCSER2 NRBF2
ANAPC5 FAM149B1 KATNIP SYP CFAP44 PARD3B METTL16 CNTN1 ENSG00000280671 UBXN4 RAB37 ENSG00000274760 MIR3929 SCARNA21B NR1D1 CDKAL1 MTCO1P7 ENSG00000258955 RNU4-54P SNORD32A ZNF689 POLR3E MGME1 ENSG00000227790 AC092720.1
GPBP1 AC002550.1 SH3BGRL2 MAX GOLGB1 ENSG00000226005 ANKMY2 CDC20 GRAMD1C CYREN QTMAN ATXN1L UQCRQ C1QL4 DHPS ASF1B RPL27A AQP7 TRMT5 ENSG00000249936 ENSG00000226427 MTCO1P28 CLDN1 HEATR5A-DT TMLHE
KIF25 RUMY2 ENSG00000225652 LAMP2 CCDC102B LMTK2 NOL11 CHSY3 HADHA TMEM161B AKAP19 C6 HJV CRHR1 PFN2 WDR11 RPL13P5 NACA4P FBRS CKLF-CMTM1 BTBD7 MED20 OGT SNORD12B RPL22
GPBP1L1 ENSG00000256035 ADRM1 KBTBD7 AC118658.1 RPS10 MIR6078 ANO10 TMEM167B RFC5 ZNF451 LINC03022 RNY1P15 SIX2 MATR3 AC092162.2 AL031123.2 H4C16 ENSG00000225746 NCKAP5-AS2 DCAF13 ANK2 U2AF1L4 ERVFC1 TRIP4
TCN2 UGT2A3 CFAP43 TNRC6C-AS1 LOC105372424 EXOC6B ENSG00000229204 C17orf75 ARL14 PSMA5 TEX19 C8orf44 NOP2 SPATC1 ENSG00000278144 LOC112267977 MINDY1 CASK ENSG00000188223 CLEC4C CHMP4B UBR7 NAT9 ENSG00000267314 WDR62
TMEM138 CDAN1 NTMT1 KRT39 GARIN5A AC109462.1 TRMT1 ENSG00000276805 TMC1 SEC61B MRPS15 SRXN1 EMC3 TAMALIN SNORA11G MRPS27 ENSG00000261259 MTIF3 HERC1 CRTC2 PRKAB1 ENSG00000255331 ADGRL1 TESK2 GIPC2
SFR1 DRAP1 METTL3 LOC100419318 GFM2 ZFAND2A AC008572.1 ARL8B MFAP3 PPARA CCAT2 GTF3C3 BCORP1 ANKRD1 CHMP3 DNASE1 CD151 TNFAIP3 FILIP1L MRPL35 HMG20A MTERF3 BBS1 LINC01287 ZFP42
AC009093.4 HCG20 COQ8B ENSG00000261727 BCL11A WDR81 TK2 TJP2 UBR4 TMC7 RPL21P96 CLK1 NSUN2 LOC124900332 AC021594.2 CASP4 DHFR2 RPS10-NUDT3 AC084871.1 RNU6-1102P IRF5P1 PRH1 KNTC1 C2orf69P1 SKA3
BANF1 CASTOR3P EPOR AURKA TMEM209 GNAL SPINK13 AC012485.2 TACO1 CHMP1A INKA2 RPS2P37 ATXN2 HASPIN RNA5SP531 LDHA TARS1 ZNF770 R3HDM1 PKN2 FEM1B DNAJC2 EIF3F UBL7-DT HMGB3P10
NEDD8-MDP1 ENSG00000269038 ENSG00000267280 WDR35-DT KBTBD4 JMJD7-PLA2G4B RRAGA PARP6 CCDC13-AS2 FGFR3P6 TSSC4 EXOC4 IMP3 AC108449.1 SARDH PEG3 ZNF473 GPR37L1 MIR1250 SLC3A2 LOC105375878 TEX41 AL139246.4 PALMD SEC62
EPC2 PER1 PPCDC AGA ARHGAP10 CDKN1C AL596188.1 MRPL44 PPP1R3E SMARCD1 LRRC51 ENSG00000267733 EML3 GMEB1 ENSG00000281937 AP000781.1 RN7SL371P ENSG00000234773 LINC00283 SMNP ENSG00000236352 CALU BCL9L ENSG00000235967 PAX6
DAGLA ENSG00000258563 BLOC1S6 RN7SKP11 TAF8 ATF7 CIRBP SNORA70D GINS3 ERBIN ENSG00000197912 SHC1 TSPAN10 IL22 DNAJC9-AS1 CBR3 PAPSS2 ENSG00000253198 ARMCX3 GRIPAP1 ITGAE AL359711.2 PHF23 AC027117.1 ENPP3
AC027801.3 AC106874.1 RNU1-74P H3P41 TRMT112P8 ENSG00000279422 GMCL1 STAT2 SYNE2 ENSG00000245750 KLC4 KCNN1 AIDA GORAB MRPL10 LINC02366 ENSG00000260081 AL137802.2 PRORP FAM227A SARAF UBR3 UNC80 C3AR1 ENSG00000254308
AC113133.1 GMPS ICMT-DT DAB2 RNVU1-34 ZNF550 HERPUD1 ENSG00000176857 VAMP1 GPRC5C ZFYVE26 NUMA1 SLC8A2 NDUFC1 PSMD7-DT TSC2 ENSG00000234624 NDUFAF7 SLC30A6 ENSG00000263307 PCM1 TMEM150B LOC124900464 EXOSC3 ENSG00000213277
AL139288.1 PDLIM3 FGGY FKBP9 STS RCAN1 BDNF-AS ENSG00000279283 MIR759 DNAJC25-GNG10 TIMM29 CHD4 PQBP1 FRA10AC1 P3H3 TGDS ENSG00000280348 SPP1 C1QC DENND2B PRPF18 HDGF ZNF564 ANKFY1 SLC35F5
HYI NUP43 MIR2117HG FBXO44 RAB30 OAS1 TUBGCP6 MILIP RCOR3 AL157888.1 RPUSD3 UBL5P4 STIM1 ZDHHC2 SLC7A8 SIDT1 ZNF490 RPL35 SPATA41 EPHX2 ETFA ENSG00000237982 ZNF581 LOC105374989 OBSL1
CCND1 CYP4F8 RN7SL688P RPL27P2 ITPKB-IT1 ZNF549 PRRC2B UEVLD ENSG00000279259 TBC1D5 TADA3 FKBP7 VPS13A H2AC6 TRIM38 AC009137.1 ABCC5 C20orf203 CMIP COASY ACOT2 NPLOC4 HAO2-IT1 AP2A2 ARMH3
ZSWIM3 TCF12 AK5 MLEC LOC105370460 AQP5 DGAT1 MIR1224 SLC41A2 RNA5SP108 AC073316.2 AC233992.3 ENSG00000280351 TRIM3 ATG4C MIR4754 AC126696.1 G6PD GPAM CDH2 ENSG00000234695 RRP12 EPN2-AS1 ODF2 ZNF780A
LRRK2 IMPG1 PIP5KL1 VEGFA ENSG00000245958 HNRNPH3 ENSG00000272146 RPL7AP37 XIRP2 FTSJ3 BICRA-AS2 MED26 ID2 NF2 ENSG00000253111 PATJ PGAP6 ENSG00000259489 U2SURP NUP214 HNRNPLL SMARCE1 RTCA ENSG00000232855 ENSG00000253779
MIR9-3HG NVL TMEM120A ITFG2-AS1 ENSG00000197943 C5orf24 DUSP12 SUN1 ENSG00000225511 RNF212 ENSG00000253227 KRT10-AS1 FAM13A ASNSP4 ENSG00000255790 FMC1 DEAF1 RNU6-411P COQ9 GLG1 ALDOA UNC119B ADTRP ARHGAP26 CD2AP
STAM-DT GALNT11 PNLIP AC044849.1 RN7SKP106 TENT5C-DT FAM81B KIF21A MAN1C1 RNVU1-28 MMP9 ZHX1 KMT5B MPZL1 WNK4 ENSG00000223948 KCTD11 MEIKIN ZWILCH NQO2-AS1 HSPA1L LOC124900322 AL163953.1 TRIM24 TOB2
ENSG00000280010 PGCKA1 TMBIM6 TRAJ17 LINC00410 ENSG00000220378 ENSG00000164393 ENSG00000243300 RPS4X SH3TC1 ITSN2 TMED7 ZNF470 AC000372.1 ENSG00000141979 LINC00343 ALCAM HEATR6 CMAS ZNF239 MRPS6 NEAT1 GACAT1 AC023510.1 GOLIM4
EDAR CCT6A GPR148 SLC35G2 POLG2 CLCA2 SMIM3 HTD2 VCPKMT MRPL14 ARHGEF2 RWDD3 ENSG00000267001 VN1R53P FTCD ZNF343 VNN1 KIFC3 ENSG00000228791 ENSG00000263212 SPTA1 MAPK10 ENSG00000256632 AL645941.1 GPX7
RBMS3 NOP10 INTS13 DPH6-DT ARF4 OTUD6B-AS1 TSR1 DAPK3 MTCO1P58 RAD21L1 NFKB2 CTTNBP2 C5AR1 XPOT MAP3K7 INHBE ANAPC11 ENSG00000220326 ENSG00000228286 REXO4 FASTKD4 ABCA11P ST20-MTHFS PPHLN1 RB1
UBC CUZD1 OR9H1 SLC2A8 PISD DOCK4 SHLD2 SNAP47 ROPN1L SPTAN1 ETF1 LOC101928093 ABCB9 KHDC4 PAQR5 DDX43P3 KRT80 ONECUT2 MINK1 PPP2R1B PPP1CC AC133550.3 ARSG ENSG00000224436 LINC00620
CNTROB RAPGEF1 MYO1G ENSG00000260702 FAM149A UBR1 ENSG00000277599 CDK2AP1 ENSG00000237154 YKT6 DGKG CCDC59 HLA-E MCM7 PAPLN PLAGL1 SLC1A5 FBXO16 H4C2 ENSG00000259874 METTL15 ZNF862 ZBTB17 ENSG00000262001 PIR
AC004982.1 POFUT2 ENSG00000236877 APBB1IP FZD1 RNF166 ENSG00000244167 COPS3 AL360270.3 PTH GARS1 MRPS18C PSPH BCAP29 USB1 GBP6 BCL6 C11orf68 ARHGEF28 LAMA3 CDC20B SEPHS2 AGPAT1 RPL7AP82 GRM8
SGCE PEX19 LOC105370941 ERICH6-AS1 FIRRM CYB5R2 HPD G2E3 RABGGTA TVP23C-CDRT4 TRA2A AL133551.1 AP2S1 MSH5 DUSP1 NSUN5 AC135048.3 ENSG00000272657 ARAP2 AC114489.1 ENSG00000250678 CNNM3 CYTH1 RMDN1 DRG2
NOP16 SPG11 LINC00601 HSPA2 ENSG00000255508 GLS AC007529.2 LYSMD1 ETFBKMT LAP3P1 CDH8 SIPA1L1 AC013549.3 SNORA16B SRFBP1 CNOT12 HGS FGD3 AL138767.1 BCL2L13 ANKRD33BP1 ZNF263 CAMSAP2 ENSG00000256552 BCYRN1
SPAG8 PIH1D1 EXO1 MYH13 ZNF516 TTC13 DNHD1 CDON VIPR1 ENSG00000273331 SEPTIN7P13 AC123595.2 CYTH4 CYP51A1 FGFR1OP2 MLH1 ENSG00000241146 MKNK1 MAGOHB ENSG00000279048 BCCIP SPIN2B HDLBP EIF3M LEMD1
ZNF260 ENSG00000275958 NOL12 AARS2 ENSG00000256004 AP001198.2 TOR3A JMJD4 CHL1-AS1 RAD9A FOXG1 EXD2 LINC01258 ENSG00000224032 ING1 IGFBP1 NCSTN H2AX CCNB3 MEIS1 STEEP1 ARRDC2 TFE3 MAMDC2-AS1 AC008840.1
TATDN2 CLIP1 RESF1 FHIP1A LINC02395 ENSG00000259699 HSPA1A GZF1 ACY1 TIGD5 PHF20 ERGIC2 ABCD4 RNU6ATAC CHID1 FUCA2 VPS36 NIBAN2 OR4D7P EPSTI1 ENSG00000186448 ENSG00000206828 LOC107984643 TMEM18 MIR3680-1
POM121L2 DYSF KRT10 ENSG00000230551 PPP2CA SNORD19C ADAM9 IQCH AC139887.1 SIX1 TRIM47 PRC1 MAP4K3-DT NEU1 LINC02410 GABPB1 RAB11FIP3 RPL5 ATRAID IGHVII-26-2 HEATR3 EIF2D SEL1L3 ABHD14A TMEM14B
CYP4F3 AF124730.1 ENSG00000255292 ENSG00000272524 AC018645.3 RGS12 UHRF2 MPZ ENO3 FCGRT SLC30A5 PKM NCAPG2 RPRD1A RRP36 ZNF589 MOB3B TTC31 LAMTOR5-AS1 MIR486-2 BEND6 ENSG00000149557 DNAH9 CDCA4 TACC1
ENDOG DUT HMOX2 ENSG00000229816 DNER HDAC10 PTMA RNU6-801P CWC27 KRT25 TLR1 TOP1 COL12A1 AGL LOC284788 TALDO1 SDCCAG8 GAS2 MYH8 ZC3H11A TPH2 TGIF1 ENSG00000231978 ZER1 FARSA
ENSG00000231154 CHD2 EIF2AK2 SYNPO SDHAP2 MDC1 SOCS4 GIN1 LMBR1 MRPL4 ENSG00000276397 RTRAF MIR30A LINC02499 RALGDS NMI DLEU2 AGR2 ENSG00000234816 URGCP YTHDF3 ATP6V0A4 PDE4D PITPNM2 ENSG00000279450
NBN HNMT ZNRF3-AS1 SIAH1 MDM2 AXIN2 UMODL1 LINC02241 RNPC3-DT RNU6-2 ZBED11 ZNF335 PABPC4 RERE AC020551.1 SGMS1 RIMOC1 AHCTF1 ZFPM2 POLK GADD45B CALR3 RNU1-76P TMEM258 LOC105379109
RSPO2 HSPB3 IFT74 NUP98 PPIA TSPYL1 SLC35B1 YJU2B GKN1 MRPL1 DYM RPS29 MIR4727 POLR1F ENSG00000234689 LOC124900397 PLEC NADK2 OIP5 SCAI ENSG00000279860 ASCC2 MATCAP2 AC093227.1 ANKRD44
STX5 ENSG00000131982 TSPAN31 WWOX LINC03106 AC004943.3 LRRTM3 RNU1-1 WWTR1 SCARNA18B TSHZ1 ZBTB20 PLA2G6 PMS2CL UFD1 UBE3D CHGA AC020978.5 PRDX5 EIF5 ENSG00000235993 EIF4B ENSG00000176912 PXN TTC33
DDX59 SMNDC1 TBC1D10B SRGAP2-AS1 ZNF687 PRDX1 PAPOLA UTP23 DCUN1D4 AC011472.3 TXLNGY ENSG00000250863 DPP9 ENSG00000253428 FAM114A2 NWD1 RAD54L AC087521.3 AKAP1-DT EIF4E SRPK2 WIPF2 TGFBI MORF4L2 AL049775.3
SHC4 VTRNA1-2 ARSA ANXA2 PPIAP46 ENSG00000222024 RNU6-999P MYO5C GPI ROPN1 CCDC150 STX17 NEK5 SACK1D SPDL1 H2AC10P SNORD15A ALYREF ZCCHC8 LOC124903074 ZNF276 PIGA AC023137.1 DDX17 YOD1
ST6GALNAC4 ENSG00000254099 TRUB1 ENSG00000241990 FBXW8 WRNIP1 STRIP1 PAX8-AS1 RN7SL444P MTCO2P20 ATG4D SORL1 ENSG00000233937 SUPT16H NUDT7 MRPS23 LINC00629 VNN3P NECAB2 HECW2 ENSG00000280420 ENSG00000231747 ENSG00000278580 ENSG00000253669 STK31
RHEB PRRC2A ALG13 ENSG00000225585 TCAIM AL161937.1 PPAN ARHGEF16 LDHB ARL5A NRXN1 CLCN1 TXN PPP2R2B HSPA5 RHOT1 UBE4B AC026191.1 EP400 LINC02324 MYADM SH3YL1 MIR25 ENSG00000260443 AL133445.2
ABAT IL1R1 PCDHB6 GLUD1P2 GADD45GIP1 KAT6A LHX4 SLC5A3 AC231533.1 PLN TAP2 ENSG00000254569 RPL36AP37 AC093072.1 LINC01776 PARP1 ATF7IP USP24 OAS3 GSDMC SCAMP4 ACAP3 MAPK3 ENSG00000237193 DRC4
ENSG00000251003 RASAL2 TMEM79 MPDZ Y_RNA GLIPR1 BRSK1 ARPC5L TKT LINC00680 DNAJC16 AC099541.1 FKBPL LMO4 LRRC23 SLC2A2 ARHGAP20 ENSG00000271157 NCAN ENSG00000249738 KIAA0513 PSMA3 TRA2B BCS1L ENSG00000260669
TTR STC2 TBX15 TMED7-TICAM2 AC002064.2 ENSG00000219784 TTC29 PFKFB4 ENSG00000212127 ENSG00000249486 PTCD2 CERT1 AC012501.2 RNF213 DNAJC27-AS1 LUZP4P1 RNU7-27P NCOA4 RSL1D1 SNX13 ACSL6 LIPJ CHRAC1 ENSG00000253320 DICER1
DRG1 FYN RNF128 ENSG00000280304 ENSG00000279852 SSR1 ZNF25 SZT2 SLC26A7 LINC01914 CSNK1G3 RPL26 AL669970.2 ENSG00000253845 BSG ZNF410 GALK2 FHIP1A-DT CHCHD7 ENSG00000259827 ELF3 SORBS3 ENSG00000115239 ENSG00000233797 MRPL57
OXCT1 ABCA4 BPTF MEF2A CUL4A DIO2 AL353708.1 PRKAG3 SLC25A4 GART ENSG00000228839 PRSS55 WNT5A TXNRD1 LGALSL PCNP ENSG00000279403 GHRLOS TLCD4 UBB DONSON SLTM RN7SL1 ENSG00000248517 ECPAS
RBM39 MSRA USH1C CYP1B1 ZNF266 TNFRSF10B-AS1 TMEM161B-DT CCN2 ILF3-DT POLE AL158835.2 RNU6-635P ASH1L LINC00862 MME RNVU1-15 ENSG00000251299 UTP18 RPS24 AC078962.3 KIAA0319L ALDH1A1 RIMS2 GOLGA4 AC104662.2
MARF1 UPF3A RNU12 RNU6-1057P AKT1 SLU7 CAPS AL162591.2 ZNF142 RNF113B AFAP1L1 MIA2-AS1 MRPL17 CHD9 ENSG00000258017 RALY AC017067.1 AGO1 ZKSCAN3 SULF2 CEP350 NKRF ADGRL1-AS1 H4C8 CD59
SLC24A1 ENSG00000214439 NRDC GPD1 AC104819.3 CAND1 RBM33 QRICH1 MIDN LLGL2 SSR1P2 GBP1 BCKDHB ENSG00000272822 NFYC MLLT10 MYOT SDHB PIGF ENSG00000172974 MAT2B LINC00457 STAG2 RNU6-1012P C10orf90
CDYL ZNF322 RNF19A SMOX AKTIP LINC02328 ZYX MYO10 DGUOK REPS1 ENSG00000273272 ENSG00000223899 KEAP1 ENSG00000275320 ATP6V0A1 NKAIN4 HDAC2 THAP6 TENM4 AL139099.1 ENSG00000243193 MAU2 TUBGCP3 VPS39 AC005740.4
LOC101928682 PHF12 ENSG00000279570 APH1B ENSG00000231770 FMC1-LUC7L2 LOC124903372 DNAJA1 SYT2 TLN2-AS2 S100A10 PPM1J TUBB3 MAP1LC3B TMEM231 ENSG00000254699 RCC2P5 EPB41L2 AC092810.3 IFT172 ZNF395 SETD1A LRRIQ1 H2AC7 AC005696.1
LIPT2-AS1 ENSG00000279257 ENSG00000150526 ATP2C1 ARHGEF1 DLEU1-AS1 UBLCP1 C2CD4A KIAA0408 ENSG00000272894 USF1 ENSG00000182257 POP7 COX11 BPHL NEDD4 KRAS AL589765.2 SH3BGR NF1 FECH ENSG00000235105 ENSG00000270218 MAGED1 AC011445.2
CBR3-AS1 MFSD11 AC008115.1 PCDHGB7 BAIAP3 CYTH3 NDUFS1 ENSG00000280607 SF3B6 ATF7IP2 TMEM37 FGFR4 CDH26 BIN1 ENSG00000261761 AC120042.1 ENSG00000280284 TMEM106B ENSG00000240050 SUPT20H ATM TDH EIF3H SLC39A13 SLC30A6-DT
ENSG00000267432 PSMB5 PSMD2 AC074044.1 GCNT3 DDX5 GABRB3 REXO1 BMS1P4-AGAP5 ENSG00000263884 BDP1 PPP2R2A CELF1 DCDC1 ENSG00000246323 PBRM1 BTAF1 ENSG00000227832 AC121154.1 PRPF4 LOC112268136 AC000035.1 ENSG00000259843 MIR3198-1 NOL9
ZNF674-AS1 RWDD3-DT NOSIP ITGB5 VEZT ZFAND5 MRPL58 LINC02159 ENSG00000277967 SLC25A3 AC068418.1 CSNK1A1 ENSG00000250299 EEA1 PLAGL2 YWHAG ENSG00000234565 RN7SL622P C6orf120 ARHGAP17 CDK14 LCT MTHFD1 LOC124909496 RBFA
ZNF775 GNL2 ZNF277 ENSG00000258790 LINC03125 TBP ENSG00000278050 AHSA1 KAT7 AC009318.2 CIAPIN1 RO60 ACACB Telomerase-vert EXT1 ARIH2 EPC1 KRT6C ANKRD11 ENSG00000279368 AC026471.4 HLA-DMA GNAI2 TMEM140 COL4A2
ADAT3 AC009480.1 ENSG00000247570 URB2 PARGP1 ITGB3BP OAZ3 ASAP2 TRAPPC2 PDRG1 MIR4672 TNK2 SETD3 ABITRAM AC034102.7 CARMIL1 WBP2NL ENSG00000233665 BMS1P4 DPYS SEMA4B KDM2A FAM107B CNTNAP5-DT VTRNA1-1
NBR2 MED12 ENSG00000183929 SNORA13 PSORS1C1 EPG5 EDF1 CBX3 SPRYD4 UQCRC1 AURKAIP1 PGAM1 SUDS3 SCIN RORA RNF5 DCTN2 AC104695.4 VPS33B SMG5 LINC01537 FAABTP OSER1-DT LASP1 HLA-L
ENSG00000258082 TPCN2 ENSG00000228175 PCBP1 EEF1D AL359921.2 TSSK4 MYORG ENSG00000182109 SOS1 NAP1L1 ENSG00000266445 AC003685.1 PNPLA6 AMD1 AL034428.1 CDK12 EEF1B2 RPL7A KRTAP4-4 TAS2R2 INTS10 MIR22HG ERI2 AIRIM
RN7SL346P RAD51AP1 ENSG00000283549 PCDHA7 KY ZRANB2-DT OASL2P PARVB ATAD5 CAV2-DT RPL13AP21 RPL11 LINC01089 PRKDC ENSG00000268784 SLMAP PTPN4 SOX14 AP001625.2 ENSG00000259722 PANK1 FEN1 SNRNP70 LOC101927588 ENSG00000259522
TBX4 VPS33B-DT ENSG00000179141 RNU6-918P PCID2 AP1M2 ENSG00000263370 PTPMT1 ENSG00000251516 POLR2I LRRC37A5P AC004830.2 IPO4 DDX42 APOO SLC25A32 NDEL1 ENSG00000230438 ENSG00000229910 AP003064.2 ZFAS1 ESS2 EYS SGK1 PRPF19
TBL2 ENSG00000236681 SRGAP3 ANXA3 FCGR2A EMP1 VDAC3 NEK10 PDE11A METTL25 NUTM1 AC005280.1 XTBD1 FNTA RPS28 ARMH4 AP000864.1 NSL1 ENSG00000279691 NAA35 TNPO1 FAM3B NUP85 SPAG5 SNHG20
LINC02209 SLC67A1 NLRP1 CCDC86 MIR191 ENSG00000256966 MBD5 C2CD3 RNA5SP44 AL117332.1 ENSG00000265125 SF3B2 INPP4B TIGD7 SLC9A1 EI24P6 ENSG00000259641 SMAD6 SLC12A2-DT ZNHIT3 DGKD ENSG00000279865 CIAO2A SUPT5H ENSG00000250771
ENSG00000227585 PPIP5K2 ATF2 ANGPT1 TANGO2 RNU4ATAC12P CLDN22 SEMA6A-AS1 HECTD1 HBD ABCG1 SNX29P2 UBXN7 ADGRE1 AC091271.1 ROBO1 RASSF2 ENSG00000270776 SLC5A12 ACE2 MVK ENSG00000213461 MTND1P24 ENSG00000261461 AP4M1
AC018755.4 GPAT3 LOC101928708 RNU5B-1 ENSG00000256950 RNU6-1238P IKZF5 PHF10 TIAM2 TRAV40 SYTL2 SREBF2 MIR5087 ABALON MAL2-AS1 MAPK6 RIPOR3 UBE2V1P4 ENSG00000260472 ACOT9 ARB2A GRTP1 RFFL FOXP4-AS1 LOC196469

Factor: MAFF (MAF bZIP transcription factor F)
